manchette assembly
Mus musculus, Gene Ontology annotations

The aggregation, arrangement and bonding together of a set of components to form a manchette.

Identifier: GO:1905198
Synonyms: manchette formation
Parent terms: is a cellular component assembly; part of spermatid development
Aspect: biological process
Evidence codes: IBA biological aspect of ancestor; IMP mutant phenotype

Genes annotated directly (15):
- Axdnd1 (axonemal dynein light chain domain containing 1): involved in, IMP PMID:35386379
- Ccdc146 (coiled-coil domain containing 146): acts upstream of or within, IMP PMID:38038747 | involved in, IMP PMID:38038747
- Ccdc178 (coiled coil domain containing 178): involved in, IMP PMID:39157459
- Ccdc181 (coiled-coil domain containing 181): involved in, IMP PMID:39019207; IMP PMID:39245650
- Ccdc183 (coiled-coil domain containing 183): acts upstream of or within, IMP (occurs in spermatid) PMID:37882665
- Cep131 (centrosomal protein 131): acts upstream of or within, IMP (occurs in spermatid; occurs in testis) PMID:24415959
- Cfap53 (cilia and flagella associated protein 53): involved in, IMP PMID:34124066
- Cfap70 (cilia and flagella associated protein 70): acts upstream of or within, IMP PMID:37352829
- Cylc2 (cylicin, basic protein of sperm head cytoskeleton 2): involved in, IMP PMID:38013430
- Hook1 (hook microtubule tethering protein 1): acts upstream of or within, IMP (occurs in spermatid) PMID:16540102; IMP (occurs in spermatid) PMID:9674995
- Ift56 (intraflagellar transport 56): acts upstream of or within, IMP (occurs in spermatid) PMID:9674995
- Meig1 (meiosis expressed gene 1): acts upstream of or within, IMP (occurs in spermatid) PMID:23258628 | involved in, IBA
- Pfn4 (profilin family, member 4): involved in, IMP PMID:35950913
- Spag17 (sperm associated antigen 17): involved in, IMP PMID:29690537
- Stk33 (serine/threonine kinase 33): involved in, IMP PMID:29155043
